Autoimmune polyglandular syndrome type 2
Homo sapiens, Enrichr library Rare Diseases AutoRIF ARCHS4 Predictions

Set type: genes associated with a disease
Resource: https://amp.pharm.mssm.edu/geneshot/

Genes (200):
HLA-E, TMC6, NADK, SLC15A3, DHX58, LRCH4, HCK, NFKBIE, EHBP1L1, TEP1, TNIP1, NCKAP1L, LGALS9, CORO1A, LCP2, TRIM22, SMAP2, AP5B1, CCR5, EPSTI1, RNF213, GAK, GMIP, PLCB2, WIPF1,
ZC3H12A, TGFB1, STAT6, SELPLG, TNFRSF14, TMEM127, TICAM1, SPI1, EHD1, WAS, MYO9B, ADAM8, HLA-B, CTSS, PSTPIP1, ARAP1, DENND1C, GBP2, VASP, SECTM1, RPS6KA1, STXBP2, CYTH4, PIK3AP1, SIGLEC9,
ADORA2A, NCF1C, STAT5A, TYMP, TNFSF10, PPP1R18, SUN2, LYN, GPSM3, LAPTM5, VAV1, LCP1, APBB1IP, DOCK8, ADGRE2, NFKB1, ADCY7, CYTH1, APOL6, IL10RA, RIN3, RNF19B, OAS2, LILRB1, FMNL1,
PLEKHO2, THEMIS2, NCF2, TFEB, ARHGAP25, SIGLEC1, AQP9, FGR, ARHGAP45, ELF4, EFHD2, APOL3, NCF1, NLRC5, RASAL3, ARID5A, SUSD6, BCL3, FCGRT, CD4, GPR132, SH3BP1, ARHGAP30, HLA-DRB1, RASSF5,
TRIM25, CCDC88B, LILRB3, TCIRG1, IKZF1, SASH3, TNFRSF1B, SBNO2, KLF13, MPEG1, CD53, LILRB2, RHOG, IRF5, PARVG, PTPN6, HELZ2, CSK, CYBA, FGD2, ACSL1, ARHGEF1, MYD88, MX2, OAS1,
STX11, CD48, SIPA1, HCLS1, ELL, IL6R, TNFAIP8, TLR8, PTPRC, HLA-A, FURIN, APOBR, RAPGEF1, ARRB2, TRAF1, OSCAR, SLC43A2, JAK3, GRK2, ZNFX1, MYO1F, NCF1B, IRF7, SHFL, PSD4,
MYO1G, MX1, NINJ1, UNC93B1, IRF1, IFI35, TAP1, SP110, PIK3R5, SLAMF1, IL16, ARHGAP27, CDC42SE1, TYK2, LSP1, PPM1M, PILRA, ISG20, IRF9, DOCK2, NBEAL2, PARP10, IL4R, RUNX3, ITGAX,
MAN2B1, LITAF, OGFR, NOD2, TLR2, MGAT1, PARP12, PRKCD, AOAH, DTX3L, PTK2B, PIK3CD, SQOR, NFKB2, RELB, RAC2, BTN3A1, ARHGAP4, CSF2RB, MVP, AKNA, MOB3A, TNFAIP2, PARP14, ADGRE5
